Organism: Homo sapiens
Source: ChEA3 tissue library, lung
Content: genes co-expressed with the factor in samples of this tissue

Co-expressed genes (300):
RP13-824C8.2, AC007390.4, NDUFB1P1, AC096649.1, CTC-661I16.2, AC074338.5, CTD-2062A1.2, RP13-24G8.2, HIGD1AP1, RP13-210D15.1, RP11-311P8.2, CTC-512J12.7, RP11-572M11.2, RP11-592P9.3, AC074117.13, TRAJ34, AC025750.7, TRAJ47, RPS2P39, RP5-988G15.1, PTP4A1P2, MIMS3P, TRAJ10, ZNF879, ETF1P1,
AC004987.9, CTD-2184D3.1, RP11-848D3.4, TRBV23-1, RPS26P43, TRBV6-8, RP11-227H15.7, AC016629.7, CBX3P4, AC138645.1, MYL12BP2, RP5-827C21.1, TRBV6-3, TCP1P1, RPS2P52, MTCO1P3, SERPINH1P1, RP11-2J18.1, AC019097.7, CTNNA1P1, TRAJ32, RP11-343C2.11, IGFLR1, RP11-340I6.6, GPKOW,
TRAJ33, HNRNPA1P20, MAGOH2P, CTB-75G16.1, RP4-800G7.1, RP11-700P18.1, ESS2, TRBJ2-7, SUMO1P3, MKRN2, TRAV16, RP4-758J24.4, AC079807.3, SEPTIN14P2, RP11-244J10.1, PDRG1, UPK3BP1, TREX1, CHMP7, CTC-507E2.2, TRBV6-2, AC073052.1, TRBV10-3, ZNF296, YARS1,
HK2P1, HENMT1, DNAJA1P2, SEC14L1P1, NPM1P2, HAUS6P1, TPRX1, DDIT4, RP11-113A11.1, TRBJ2-2, RP11-804H8.5, RPSAP45, RP11-478C6.2, NEMP2, RP11-159H22.1, ZNF230, ELP3, TRBJ2-4, BLOC1S4, ELOVL4, TRBJ1-2, CDC23, DNAJB1P1, DDX24, TRBJ2-1,
TRIM62, SMIM18, ZNF211, AC007969.4, ZNF821, ACD, THAP1, PCIF1, GLMN, TRBJ2-5, METTL14, ABCF2P1, RGS14, PTDSS1, ZNF410, KLRB1, ZNF263, TRBC1, KRT8P4, TRAV8-2, TGIF2, CD247, RPL7P48, DAXX, SPATA2L,
RNF4, TRBV15, AGAP2, RP4-597J3.1, JAK1, RNF25, RPS27P29, MRM3, NRBP1, ITGB7, PINX1, HNRNPC, NIF3L1, PSME1, SDHAF1, HAX1, PJA1, XCL2, RP11-432N13.2, TIGD7, JMJD4, HNRNPA1P22, SPATA2P1, RASSF1, FXYD7,
RPS27P23, HNRNPA1P15, ZNF668, C1orf216, HNRNPA1P24, GATA3, P2RY8, IL32, LPXN, INTS6P1, TRGV5, SMG8, TPT1P9, SH2D2A, CUTC, HMGB1P10, MARCHF5, TBL3, RP11-641C17.1, EIF4A1P4, EDARADD, CHIC2, ARMC10P1, ZNF524, CCDC61,
TIFA, MED27, NIPA2, TOR1B, ADA, PPP2R5D, ACTL10, NUP88, G3BP2, TRBJ2-2P, ZBTB17, RNF126, CYB561D2, AC005786.3, INSIG1, PDE4B, IL2RG, TTC38, VCP, RPL7L1P10, PANK4, FTSJ1, MCUB, CES1P1, DNAJA2,
TRBJ2-3, IRAK2, TAF5, MAT2B, TRAT1, RP11-344H11.5, BTG1, HNRNPA1P35, RPA2, HSPD1P5, ZNF420, IL23R, ZNF699, RAB33A, CLEC2B, RP11-526D8.11, LENG1, ZNF227, SPAG11B, THAP4, RP3-423B22.5, PDCL3, TRBV29-1, AC098614.1, MASTL,
EXOC2, UQCRFS1P1, ZNF143, BRAP, S1PR4, APMAP, ELMO2, TRAV13-1, PREB, RP11-568J23.1, RP4-583P15.14, GKAP1, RP11-651P23.4, SIGLEC7, SHISA5, GNRHR2P1, NAA80, ID2, RP11-762I7.5, PAXX, BTBD10, PLEKHF1, SFXN1, DCTN2, FIP1L1,
RIOX1, FANCD2OS, SYNGR3, PHF5A, PARP16, RP11-548K23.11, TSEN54, TBP, RLIG1, MBLAC1, TRGC2, RP11-15K19.2, MATK, VPS33A, CCDC22, ARPC4-TTLL3, CBFB, TEX264, IMMT, RDH14, AKR7A2, ZFP1, SELPLG, MYNN, SH2D1A,
CBLL1, ATP8B4, DCAF1, P2RY10, CD96, EIF4EP2, SS18L2, C1DP1, COX7A2, RNMT, UQCRC1, MUL1, TNFRSF11A, RP11-169K16.8, FYN, TPI1, INTS9, EIF3D, APBA3, NHERF1, LYAR, DND1P1, JMJD6, TRDC, TNFRSF4

Transcription factor: ZNF222 (zinc finger protein 222)
